GO Biological Process Annotations 2025
Organism: Homo sapiens
Source: Harmonizome
curated annotations of genes with biological processes

## prostate gland development
The process whose specific outcome is the progression of the prostate gland over time, from its formation to the mature structure. The prostate gland is a partly muscular, partly glandular body that is situated near the base of the mammalian male urethra and secretes an alkaline viscid fluid which is a major constituent of the ejaculatory fluid. (Gene Ontology, GO_0030850)
Genes: ALOX15B, SHH, SOX9

## response to tetrahydrofolate
Genes: SHMT1

## kidney mesenchyme morphogenesis
The process in which the anatomical structures of a kidney mesenchymal tissue are generated and organized. Kidney mesenchyme is the tissue made up of loosely connected mesenchymal cells in the kidney. (Gene Ontology, GO_0072131)
Genes: OSR1

## embryonic placenta morphogenesis
The process in which the embryonic placenta is generated and organized. (Gene Ontology, GO_0060669)
Genes: IGF2, WNT7B, ZNF568

## cellular response to cisplatin
Any process that results in a change in state or activity of a cell (in terms of movement, secretion, enzyme production, gene expression, etc.) as a result of a cisplatin stimulus. (Gene Ontology, GO_0072719)
Genes: DDX11, TIMELESS

## ARF protein signal transduction
A series of molecular signals within the cell that are mediated by a member of the ARF family of proteins switching to a GTP-bound active state. (Gene Ontology, GO_0032011)
Genes: MYO9B

## cellular response to arsenite(3-)
Genes: SLC38A2

## regulation of exocyst assembly
Any process that modulates the frequency, rate or extent of exocyst assembly. (Gene Ontology, GO_0001928)
Genes: RALB

## detection of lipopolysaccharide
The series of events in which a lipopolysaccharide stimulus is received by a cell and converted into a molecular signal. Lipopolysaccharide is a major component of the cell wall of gram-negative bacteria. (Gene Ontology, GO_0032497)
Genes: LY96, NR4A1, SCARB1, TLR4

## L-histidine transport
The directed movement of a L-histidine into, out of or within a cell, or between cells, by means of some agent such as a transporter or pore. (Gene Ontology, GO_1902024)
Genes: SLC38A3, SLC3A2, SLC7A5

## positive regulation of microglial cell migration
Genes: CCL3, CSF1, CX3CL1, P2RX4, P2RY12, TREM2

## deoxyadenosine catabolic process
The chemical reactions and pathways resulting in the breakdown of deoxyadenosine, 2-deoxyribosyladenine, one of the four major nucleosides of DNA. (Gene Ontology, GO_0006157)
Genes: PPY

## cellular response to 2,3,7,8-tetrachlorodibenzodioxine
Genes: AHR, PDE2A

## mesonephric duct development
The process whose specific outcome is the progression of a mesonephric duct over time, from its initial formation to a mature structure. A mesonephric duct is a tube drains the mesonephros. (Gene Ontology, GO_0072177)
Genes: GPC3, OSR1, PKD1, PRKD2, WNT11

## response to serotonin
Genes: TGM2

## regulation of tendon cell differentiation
Any process that modulates the frequency, rate or extent of tendon cell differentiation. (Gene Ontology, GO_2001049)
Genes: NR5A2

## positive regulation of phagosome maturation
Genes: PLA2G5

## positive regulation of anion channel activity
Any process that activates or increases the frequency, rate or extent of anion channel activity. (Gene Ontology, GO_1901529)
Genes: CFTR, TCAF1

## heart formation
The developmental process pertaining to the initial formation of the heart from unspecified parts. This process begins with the specific processes that contribute to the appearance of the heart field and the arrival of cardiac neural crest to the heart region. The process ends when the structural rudiment is recognizable. (Gene Ontology, GO_0060914)
Genes: EMP2, RBM20, SOX17

## dGTP metabolic process
The chemical reactions and pathways involving dGTP, guanosine triphosphate. (Gene Ontology, GO_0046070)
Genes: NUDT15, SAMHD1

## palmitic acid biosynthetic process
The chemical reactions and pathways resulting in the formation of palmitic acid. (Gene Ontology, GO_1900535)
Genes: ACOT7

## indolalkylamine metabolic process
The chemical reactions and pathways involving indolalkylamines, indole or indole derivatives containing a primary, secondary, or tertiary amine group. (Gene Ontology, GO_0006586)
Genes: AANAT, ASMT, ATP7A

## protein deamination
The removal of an amino group from a protein amino acid. (Gene Ontology, GO_0018277)
Genes: LOXL1, TGM2

## drinking behavior
Behaviors associated with the ingesting of water and other liquids; includes rhythmic patterns of drinking (time intervals - onset and duration), frequency and satiety. (Experimental Factor Ontology, EFO_0004315)
Genes: ACE2, APLN, SLC24A4

## sphingomyelin biosynthetic process
The chemical reactions and pathways resulting in the formation of sphingomyelin, N-acyl-4-sphingenyl-1-O-phosphorylcholine. (Gene Ontology, GO_0006686)
Genes: ABCA8, OSBP, SAMD8, SGMS1, SGMS2, VAPA

## cholesterol biosynthetic process via desmosterol
Genes: DHCR24, DHCR7, SC5D, SH3D19

## regulation of sclerotome development
Any process that modulates the rate, frequency, or extent of the progression of the sclerotome over time, from its initial formation to the mature structure. The sclerotome is the portion of the somite that will give rise to a vertebra. (Gene Ontology, GO_0061190)
Genes: SHH

## skeletal muscle hypertrophy
The enlargement or overgrowth of all or part of an organ due to an increase in size (not length) of individual muscle fibers without cell division. In the case of skeletal muscle cells this happens due to the additional synthesis of sarcomeric proteins and assembly of myofibrils. (Gene Ontology, GO_0014734)
Genes: MYOC

## cone photoresponse recovery
Genes: SLC24A4

## negative regulation of clathrin-dependent endocytosis
Genes: NEU3, UBQLN2, UNC119

